GO term: late endosome membrane
Species: Bos taurus
Database: Gene Ontology annotations
Description: The lipid bilayer surrounding a late endosome.
Identifier: GO:0031902
Parent terms: is a endosome membrane; part of late endosome
Child terms with annotated genes: multivesicular body membrane (18); cytoplasmic side of late endosome membrane (2)
Aspect: cellular component
Evidence codes: IBA biological aspect of ancestor; IEA electronic annotation; ISS sequence or structural similarity

Genes annotated directly (8):
- RMC1 (regulator of MON1-CCZ1): is active in, IBA | located in, IEA
- LAMP1 (lysosomal associated membrane protein 1): located in, IEA; ISS | is active in, IBA
- LOC132345653 (STARD3 N-terminal-like protein): is active in, IBA | located in, IEA
- PIP4P2 (phosphatidylinositol-4,5-bisphosphate 4-phosphatase 2): is active in, IBA | located in, ISS; IEA
- VAMP7 (vesicle associated membrane protein 7): located in, IEA; ISS PMID:10459012
- VTI1B (vesicle transport through interaction with t-SNAREs 1B): located in, IEA; ISS | is active in, IBA
- WDR91 (WD repeat domain 91): is active in, IBA | located in, ISS; IEA
- VPS36 (vacuolar protein sorting 36 homolog): is active in, IBA | located in, IEA

Genes annotated directly: located in, IEA (63):
- BAIAP3 (BAI1 associated protein 3)
- F1MY67
- PIKFYVE (phosphoinositide kinase, FYVE-type zinc finger containing)
- NTRK1 (neurotrophic receptor tyrosine kinase 1)
- MREG (melanoregulin)
- CHMP3 (charged multivesicular body protein 3)
- NSG1 (neuronal vesicle trafficking associated 1)
- CHMP4C (charged multivesicular body protein 4C)
- VPS33A (VPS33A core subunit of CORVET and HOPS complexes)
- G5E5G7
- RILP (Rab interacting lysosomal protein)
- SPAAR (small regulatory polypeptide of amino acid response)
- AP5M1 (adaptor related protein complex 5 subunit mu 1)
- LOC512464 (solute carrier family 11 (proton-coupled divalent metal ion transporters), member 2-like)
- VPS37D (VPS37D subunit of ESCRT-I)
- CHMP2B (charged multivesicular body protein 2B)
- CLCN3 (chloride voltage-gated channel 3)
- ATP10B (ATPase phospholipid transporting 10B (putative))
- NPC1 (NPC intracellular cholesterol transporter 1)
- LITAF (lipopolysaccharide induced TNF factor)
- CHMP4A (charged multivesicular body protein 4A)
- WDR81 (WD repeat domain 81)
- SLC31A1 (solute carrier family 31 member 1)
- LOC112441543 (natural resistance-associated macrophage protein 2-like)
- BOLA-DMB (major histocompatibility complex, class II, DM beta)
- VPS11 (VPS11 core subunit of CORVET and HOPS complexes)
- ARL8A (ADP ribosylation factor like GTPase 8A)
- VPS37C (VPS37C subunit of ESCRT-I)
- A0ABI0NSB2
- VPS33B (VPS33B late endosome and lysosome associated)
- STX11 (syntaxin 11)
- SLC38A9 (solute carrier family 38 member 9)
- LOC787679 (transmembrane protein 59-like)
- VPS4A (vacuolar protein sorting 4 homolog A)
- MYOF (myoferlin)
- ABCA5 (ATP binding cassette subfamily A member 5)
- MITD1 (microtubule interacting and trafficking domain containing 1)
- SNX16 (sorting nexin 16)
- MVB12A (multivesicular body subunit 12A)
- SLC31A2 (solute carrier family 31 member 2)
- KCNK6 (potassium two pore domain channel subfamily K member 6)
- NOTCH1 (notch receptor 1)
- LITAFD (LITAF domain containing)
- VPS41 (VPS41 subunit of HOPS complex)
- RHOB (ras homolog family member B)
- VPS28 (VPS28 subunit of ESCRT-I)
- BOLA-DRA (major histocompatibility complex, class II, DR alpha)
- SLC11A2 (solute carrier family 11 member 2)
- MVB12B (multivesicular body subunit 12B)
- PIP4P1 (phosphatidylinositol-4,5-bisphosphate 4-phosphatase 1)
- RAB39A (RAB39A, member RAS oncogene family)
- VPS37B (VPS37B subunit of ESCRT-I)
- CHMP1B (charged multivesicular body protein 1B)
- ATP13A3 (ATPase 13A3)
- TPCN2 (two pore segment channel 2)
- TCAP (titin-cap)
- PLD1 (phospholipase D1)
- SPPL2A (signal peptide peptidase like 2A)
- ENTREP1 (endosomal transmembrane epsin interactor 1)
- CLCN6 (chloride voltage-gated channel 6)
- SNF8 (SNF8 subunit of ESCRT-II)
- ATP13A2 (ATPase cation transporting 13A2)
- STOML1 (stomatin like 1)

Genes annotated directly: is active in, IBA (13):
A0A3Q1LT19, ATP13A4, ATP13A5, B2M, BOLA-DOA, BOLA-DQA2, BOLA-DQB1, BOLA-DRB2, BOLA-DRB3, F1MUR8, G5E5T5, LAMP5, MARCHF8

Genes annotated directly: located in, IEA; ISS (13):
- ARL8B (ADP ribosylation factor like GTPase 8B)
- VPS16 (VPS16 core subunit of CORVET and HOPS complexes)
- LAMTOR3 (late endosomal/lysosomal adaptor, MAPK and MTOR activator 3)
- UBXN6 (UBX domain protein 6)
- SLC1A1 (solute carrier family 1 member 1)
- DYSF (dysferlin)
- SLC29A3 (solute carrier family 29 member 3)
- SLC30A3 (solute carrier family 30 member 3)
- LAMTOR1 (late endosomal/lysosomal adaptor, MAPK and MTOR activator 1)
- LAPTM4B (lysosomal protein transmembrane 4 beta)
- SLC11A1 (solute carrier family 11 member 1)
- ATG9A (autophagy related 9A)
- RAB7A (RAB7A, member RAS oncogene family)

Genes annotated directly: located in, ISS; IEA (22):
MR1, CYB561A3, CDIP1, SLC39A14, VPS4B, MICALL1, TMEM106B, PLD3, RNF13, CD63, VAMP8, LAPTM4A, TMEM59, NSG2, MAPKAP1, SLC30A4, VOPP1, ABHD6, TSPAN15, TMEM163, PSEN2, LAMTOR2

Further genes annotated to more specific terms (7):
- HGS (hepatocyte growth factor-regulated tyrosine kinase substrate)
- CD300LG (CD300 molecule like family member g)
- SORL1 (sortilin related receptor 1)
- PMEL (premelanosome protein)
- TMEM9 (transmembrane protein 9)
- CHMP5 (charged multivesicular body protein 5)
- CHMP6 (charged multivesicular body protein 6)
